lateral element
Xenopus tropicalis, Gene Ontology annotations

A proteinaceous core found between sister chromatids during meiotic prophase.

Identifier: GO:0000800
Synonyms: axial element
Parent terms: is a cellular anatomical structure; part of synaptonemal complex
Aspect: cellular component
Evidence codes: IBA biological aspect of ancestor

Genes annotated directly: is active in, IBA (4):
- sycp2l (synaptonemal complex protein 2 like)
- kash5 (KASH domain containing 5)
- sycp2 (synaptonemal complex protein 2)
- mei4 (meiosis-specific 4 homolog (S. cerevisiae))
